# SUMO polymer binding

Organism: Xenopus tropicalis
Source: Gene Ontology annotations
Aspect: molecular function
Evidence codes: IBA biological aspect of ancestor

Binding to a polymer of the small ubiquitin-like protein SUMO.

Genes annotated directly (2):
- simc1 (SUMO interacting motifs containing 1): enables, IBA
- rnf111 (ring finger protein 111): enables, IBA

Identifier: GO:0032184
Synonyms: Smt3 polymer binding
Parent terms: is a SUMO binding
